# UBE2D4

Organism: Homo sapiens
Source: miEAA, miRTarBase mature

microRNAs (50):
- hsa-miR-4265
- hsa-miR-8075
- hsa-miR-758-5p
- hsa-miR-7977
- hsa-miR-6780a-5p
- hsa-miR-6848-5p
- hsa-miR-656-5p
- hsa-miR-4284
- hsa-miR-1228-5p
- hsa-miR-4283
- hsa-miR-450a-1-3p
- hsa-miR-509-3-5p
- hsa-miR-96-5p
- hsa-miR-182-5p
- hsa-miR-299-3p
- hsa-miR-4296
- hsa-miR-509-5p
- hsa-miR-6883-5p
- hsa-miR-6779-5p
- hsa-miR-1273h-5p
- hsa-miR-6846-5p
- hsa-miR-4418
- hsa-miR-6788-5p
- hsa-miR-3158-5p
- hsa-miR-628-5p
- hsa-miR-6513-5p
- hsa-miR-30b-3p
- hsa-miR-4322
- hsa-miR-30c-1-3p
- hsa-miR-4437
- hsa-miR-3689b-3p
- hsa-miR-1288-5p
- hsa-miR-7-5p
- hsa-miR-3913-5p
- hsa-miR-3689c
- hsa-miR-30c-2-3p
- hsa-miR-1271-5p
- hsa-miR-3122
- hsa-miR-29a-5p
- hsa-miR-4642
- hsa-miR-3689a-3p
- hsa-miR-149-3p
- hsa-miR-6785-5p
- hsa-miR-383-3p
- hsa-miR-887-5p
- hsa-miR-6799-5p
- hsa-miR-3529-3p
- hsa-miR-7106-5p
- hsa-miR-5694
- hsa-miR-4728-5p
